Curated Gene Ontology annotations of one organism
Evidence codes: ISS sequence or structural similarity

mitochondrial inner membrane (cellular component, GO:0005743)
- MT-ND2 (NADH-ubiquinone oxidoreductase chain 2): located in, ISS

NADH dehydrogenase (ubiquinone) activity (molecular function, GO:0008137)
- MT-ND2: enables, ISS

Organism: Peropteryx macrotis
